Curated Gene Ontology annotations of one organism
Evidence codes: IGI genetic interaction; ISS sequence or structural similarity; NAS non-traceable author statement

ATP binding (molecular function, GO:0005524)
- Q27128 (Bifunctional 3'-phosphoadenosine 5'-phosphosulfate synthase): enables, NAS PMID:8522184

adenylylsulfate kinase activity (molecular function, GO:0004020)
- Q27128: enables, IGI with UniProtKB:Q02196 PMID:8522184

nucleotidyltransferase activity (molecular function, GO:0016779)
- Q27128: enables, ISS

protein-containing complex binding (molecular function, GO:0044877)
- P27326 (Histone H2B): enables, ISS (has input NuA4 histone acetyltransferase complex)

sulfate adenylyltransferase (ATP) activity (molecular function, GO:0004781)
- Q27128: enables, IGI with UniProtKB:P08536 PMID:8522184; enables, ISS

sulfate assimilation (biological process, GO:0000103)
- Q27128: involved in, IGI with UniProtKB:Q02196 PMID:8522184; involved in, IGI with UniProtKB:P08536 PMID:8522184

Organism: Urechis caupo
